sem-4 (Spalt-like protein sem-4)
Caenorhabditis elegans, ChIP-Atlas target genes

Method: ChIP-seq peaks within 1 kb of the transcription start site, averaged over public experiments; at most 1,000 genes are listed

Genes ranked by mean peak score (1000):
cox-5A rpl-15 K11H12.8 K11H12.1 rpl-3 rpl-18A cyc-2.1 Y17G9B.5 cdc-48.1 tasp-1 rnf-113 K01G5.10 rpl-35 rps-3A ifet-1 serp-1.1 puf-9 atat-2 ska-3 rps-12 egl-5 his-37 C50F4.6 rps-19 hsr-9
egg-5 mog-4 iff-2 F54C9.14 tim-1 Y75B8A.23 tag-340 nhl-2 ins-13 mig-5 cct-1 ZK1248.17 H41C03.3 rps-20 ekl-4 rpl-11.2 C06A1.6 eelo-2 T27A8.7 cbp-1 K08F11.1 set-21 rpl-7A F36A2.7 gpap-1
scpr-1 rpl-12 lin-54 set-16 drr-2 cct-8 Y55F3AR.2 tomm-20 tra-3 dld-1 nspg-9 frm-5.2 mrck-1 eif-3.C mcrs-1 atp-1 Y57G11C.22 Y80D4G.2 C26H9A.3 rme-4 ndk-1 cert-1 ntl-11 tub-2 Y71G12A.5
sec-61.G F32D8.7 F32D8.13 cmtr-1 ins-39 cox-6B nduc-2 Y71H2AM.20 vps-39 pqn-51 K11D12.14 T28B11.1 ubq-2 frg-1 ZK1010.2 eel-1 wip-1 larp-1 rpa-2 Y39B6A.43 C55C3.8 rps-28 Y41D4B.4 W09C5.12 mek-5
C37A2.8 eef-1G ctf-4 dnj-13 F54D5.9 sco-1 C01F1.6 rml-4 hsp-60 Y22D7AL.10 F17E5.2 nlp-4 F59C6.18 F44E7.4 taf-12 hsp-90 C47E8.4 C47E8.11 T28B8.1 sec-15 C28G1.2 spcs-3 K12H4.5 K12H4.3 fbxb-58
vps-32.1 icd-1 C56C10.7 malt-1 ceh-38 set-4 eef-2 clsp-1 F02E9.5 rab-18 par-2 lig-4 kbp-4 akap-17A clk-2 C07H6.2 bag-1 vig-1 mtm-3 Y105C5A.1272 Y105C5A.1268 wapl-1 htz-1 rfc-4 hat-1
eef-1A.1 M03C11.3 uggt-1 rps-15 F36A2.9 spcs-2 mrg-1 B0511.11 plrg-1 mec-6 rpn-3 pph-4.1 hsp-110 Y75B8A.31 ZC506.1 cept-2 C34C12.8 mans-3 dnj-9 clec-9 F08G2.5 scpl-3 tba-2 C47B2.2 Y62E10A.3
Y18D10A.4 T26A8.4 pdtf-1 rpl-22 ify-1 mif-4 ipla-6 tba-1 hsp-12.3 cox-5B F38E11.9 epg-7 rpb-11 W01G7.4 F44E5.4 sms-2 cnk-1 arr-1 gmps-1 cap-2 ppm-1.A dpy-23 cup-14 agt-2 ndub-8
F09E5.3 his-68 his-67 alg-5 wwp-1 icd-2 fust-1 nrde-2 atad-3 F10E9.7 F10E9.5 F10E9.4 pfd-1 epg-9 F01G4.6 dnsn-1 C24H12.4 hlh-11 F28C10.3 let-70 klc-1 atg-7 fdx-2 Y73F8A.26 bet-2
sqd-1 nra-2 lin-53 epn-1 rps-15A polh-1 F58D5.5 F09E5.8 F35A5.8 vps-37 arrd-19 F35F10.1 rsl-24D1 ntl-2.1 lam-1 W03F8.4 lgg-2 usp-4 W02D3.4 W02D3.13 spc-1 vha-12 K11D2.4 unc-23 his-9
his-26 his-25 his-14 his-13 his-10 pkhm-2 otub-2 F48A11.4 rps-24 chd-7 unc-85 F09C8.2 mdt-19 apb-1 B0303.4 mig-38 F40F11.3 K08D8.6 K08D8.1 cdk-7 sri-5 rsr-1 F07H5.13 nhr-1 imb-3
Y87G2A.18 Y87G2A.1 zip-1 ttc-7 ddp-1 Y57G11C.8 lin-9 F46H5.2 ash-2 clc-23 nosr-1 vps-60 F41E6.15 his-65 his-57 his-47 eef-1A.2 attf-2 F09G2.2 ppm-2 his-66 his-58 cyp-31A2 F47D12.9 B0284.3
egl-30 C53H9.4 rps-23 dpm-3 sym-4 grk-1 F19C6.2 ears-2 uncp-18 pabp-2 marc-3 hst-2 vps-72 C17E4.11 swsn-3 wrt-5 pcn-1 Y43F8B.2 C27C12.4 C27C12.1 ucr-2.1 nmat-1 ttc-4 hsp-1 clec-196
cdc-14 aak-2 Y20F4.8 C17G10.13 C17G10.1 prx-1 mgrn-1 Y56A3A.7 jhdm-1 npp-18 Y25C1A.8 mai-2 drap-1 B0546.4 rpl-23A.2 C34B7.1 rab-7 mex-1 his-6 his-5 W03C9.5 ubql-1 pdi-3 unc-116 pqn-70
pdhk-2 gldi-8 seip-1 snr-4 nol-10 glo-4 cec-5 Y39E4B.6 trap-2 ile-2 crh-1 urm-1 taf-11.3 rpb-3 pas-4 sec-24.1 fbxa-75 rpl-37A natc-1 dnj-22 bop-1 wdr-23 syd-2 rps-10 pinn-1
nhr-49 algn-10 tmem-39 mtm-5 Y34B4A.7 spk-1 rsp-2 rsp-1 rheb-1 crt-1 T13C5.6 C14F11.7 B0464.9 ztf-7 F39E9.14 nhr-48 glit-1 dnj-14 cyn-3 set-25 rpsa-1 rbg-3 hex-3 fbxb-85 tmie-1
B0393.8 trf-2 glel-1 pifk-1A scyl-1 rpl-14 rpl-6 klp-6 nfki-1 C33A11.2 unc-16 cls-2 ZK1098.12 R107.5 simr-1 miz-1 F21C10.10 C06A5.3 lin-28 his-50 his-49 his-28 his-27 ahsa-1 T24D8.6
K06C4.1 F07B7.8 C01G10.7 fbxa-90 efl-1 tos-1 atx-2 ecps-1 ubc-6 pix-1 aka-1 eef-1B.1 aco-2 prp-8 lin-59 bath-42 trap-3 sec-61.B nhr-8 mrps-24 mrpl-1 emc-6 dyci-1 F13C5.2 eif-3.B
Y53G8AM.8 siah-1 zfp-3 tre-1 dad-1 cox-6A fkh-7 F13H8.2 top-2 npp-3 pcaf-1 Y17D7C.6 wee-1.3 ftt-2 Y53C12A.6 Y53C12A.11 Y105C5A.1 col-72 epc-1 Y111B2A.12 maa-1 hyls-1 hpo-9 C18D11.3 hsp-3
hrg-1 C15H9.5 tmem-107 rps-26 hmg-1.2 tent-5 his-48 ogt-1 F55C5.17 nhr-47 dnj-19 Y54G11A.2 K07C5.3 K07C5.13 vps-22 sucl-1 sas-4 F10E9.11 F10E9.10 C27F2.9 set-26 jun-1 his-32 his-31 tsr-2
C16D2.1 rga-1 mrps-21 jmjd-1.2 aars-1 F29B9.11 klp-18 cogc-2 supr-1 rpl-41.2 rpl-41.1 phip-1 nhr-68 gnrr-1 dnj-28 cids-2 H12C20.7 eor-2 ucr-2.2 haf-3 glr-6 asb-2 aakg-5 F57A10.2 mdt-6
Y57E12AL.6 Y57E12AL.1 cnt-1 chmp-7 R11.4 C32D5.11 fahd-1 ZK688.5 sdha-1 mrpl-28 rpl-38 wshc-2 ubc-25 spas-1 nurf-1 cpf-2 ZK829.7 rbc-2 ndua-8 Y54F10AM.15 F10D7.5 swsn-7 eat-16 T14G11.1 atf-6
Y59A8B.24 rbm-25 W04D2.4 T28H10.1 cdc-6 acin-1 ZC204.13 let-526 abcf-2 T27E9.2 F54F2.6 F48C1.3 usp-39 sir-2.2 nep-18 Y48G10A.2 met-1 C43E11.12 unc-108 spr-2 Y57G11C.5 mdt-26 ift-43 fut-3 F56A8.3
pbs-1 K08D12.3 xbp-1 txdc-9 spn-4 spe-39 popl-1 mrps-17 F02C12.3 zip-2 gob-1 C14A11.9 cye-1 twf-2 ifbp-1 sdc-2 H05C05.2 prp-19 nhr-142 emb-1 K10D2.5 F44E7.9 atg-9 akt-2 nra-3
klp-13 rps-4 rab-14 nipi-3 Y43B11AR.3 Y41C4A.12 npp-8 C36E6.2 snrp-40.1 hmgs-1 R13A5.7 F25B4.4 F08G12.3 swp-1 rpl-23 pqn-39 hrpk-1 F17C11.4 lgg-1 lin-13 his-44 his-43 his-16 his-15 his-12
his-11 cyp-13A2 unc-115 pqn-59 acs-2 hsp-16.49 hsp-16.11 rpl-28 mrpl-49 zfyv-19 pqn-80 cpt-2 C08F8.9 lnkn-1 famh-136 slrp-1 cebp-1 hsp-16.1 evl-14 dcn-1 F53A3.7 vha-8 sre-47 C17H12.2 czw-1
F20D12.12 syx-5 rpl-5 col-38 F55A11.1 mrt-2 metl-1 gst-27 gst-26 ngat-1 F56H9.2 snrp-3 C09B7.2 kin-20 Y62F5A.12 pde-4 brc-1 tatn-1 F55A11.6 rab-5 nmat-2 lec-3 dhhc-3 ubxn-3 his-72
rga-8 myrf-1 lin-36 hst-6 myrf-2 cnnm-2 R04E5.9 C06B3.7 C06B3.6 smu-1 nhr-256 clu-1 prp-40 C03A3.2 nhr-32 din-1 F55H12.7 vps-25 F48F7.5 C04A11.5 B0205.9 unc-112 zwl-1 dot-1.1 pir-2
rpl-21 mfsd-13.1 imb-1 bmy-1 F54H12.10 F09E5.11 C14B9.10 ergi-3 cts-1 hsp-25 F37F2.2 mnk-1 ufd-3 rsp-4 ndx-6 egl-3 T26G10.1 F27D4.7 F27D4.4 C05C10.5 nol-56 coa-3 F35D11.4 F16B12.6 T07F10.3
C04C11.25 tre-2 nasp-2 aat-3 C50B6.3 unc-58 tmed-10 npp-20 hxk-3 eif-2Bgamma sor-3 lin-66 Y94H6A.3 nduf-2.2 madd-3 dlc-1 ahcy-1 pole-3 vbh-1 mrpl-17 Y54E10A.6 nos-3 arf-1 ZK1290.5 Y53C12B.1
mrps-7 Y57G11C.3 K12H4.6 fbxl-2 trr-1 C47D12.2 col-85 dhs-25 D1005.4 D1005.10 lron-10 immt-1 hrpu-2 hpr-9 mif-3 ccar-1 T10B10.4 F13G3.10 F56C9.10 F33H2.8 F33H2.3 tram-1 pcyt-2.1 nrde-4 fzr-1
C24F3.2 ccch-1 Y57G11C.1130 npp-13 allo-1 dsb-2 Y39G10AR.11 T07E3.4 F26H11.4 intk-1 let-630 hcp-6 gei-4 dpsm-1 M163.1 H14E04.2 his-62 his-61 D2023.1 rpl-31 sac-2 C46C2.2 C18B2.4 C09G9.1 pdi-6
Y71H2AM.3 Y53G8AM.2 C14B9.3 unc-76 cyc-1 clh-5 T24H10.1 vps-51 lin-7 lin-35 kin-29 crh-2 Y54G11A.9 Y54G11A.17 elof-1 aha-1 T07A9.14 C33A12.4 C33A12.3 C25A1.15 C06A6.2 meic-1 sluh-7 ZC13.1 F59A6.11
ceh-20 usp-48 dhs-17 cct-7 T10B5.4 F30A10.9 imp-2 enpl-1 nhl-3 ife-3 gfi-3 enu-3.1 M163.8 M163.11 smrd-1 B0348.10 gar-2 tag-65 nmad-1 hach-1 ccz-1 C09E7.7 rsp-8 rbr-2 snx-17
nhr-87 nhr-146 pqn-87 gphr-1 gex-4 wts-1 tceb-3 ric-3 W05H12.4 T20F10.2 gskl-1 F40B5.2 C01A2.1 K05C4.7 col-181 maco-1 immp-1 gbf-1 algn-5 Y45G5AM.9 tba-7 ima-2 edc-4 C15C6.3 slc-25A42
set-20 rpl-35A farl-11 dnj-11 cfim-1 adm-2 Y20F4.4 F38A5.2 T02E1.2 T24B8.3 mpk-2 unc-37 rps-17 dyn-1 lin-15B ipla-2 F44E5.5 C02E7.7 C02E7.6 wdr-46 nfya-1 lsd-1 fkb-6 F31D4.2 pigm-1
atgp-1 B0491.6 kin-1 prel-3 sti-1 sec-3 lin-49 lgc-26 hda-6 gpb-1 got-2.2 cash-1 W06H8.6 T22C1.11 F44E5.17 F41H10.4 umps-1 cmk-1 T22B7.7 K02A6.3 F22D3.4 D2096.7 C43G2.3 ztf-18 F53C11.5
F23H11.2 rps-16 mut-15 fib-1 acy-1 K10C3.4 C18B12.4 tmbi-4 rgs-8.2 gcy-33 cpr-9 sec-16A.2 npr-23 pde-2 gly-11 pqn-20 rplp-2.1 etfm-1 rbd-1 ppat-1 nhr-14 mob-3 dpy-27 csnk-1 cpsf-1
T23F6.3 tbc-14 elt-1 pdl-1 atf-4 T04C10.11 nrsn-1 M03F4.6 tbc-20 scd-1 nhr-119 arp-11 F59B1.8 cbpl-1 atg-18 panl-3 pafo-1 lin-40 arl-5 atp-3 Y75B12B.11 F27C1.2 pgph-3 pgph-2 oga-1
mrpl-55 ZK470.2 ZK1321.4 pab-2 maph-1.1 apa-2 rme-1 Y44E3A.1 mdt-27 Y97E10AR.1 sup-35 Y48A6C.4 mcm-3AP M01H9.3 F18A11.2 E01G4.3 cfim-2 ekl-5 fce-2 F48F5.8 F26A3.4 syf-2 hpo-2 K04G7.1 F31E3.6
